Longevity regulating pathway
Homo sapiens, miEAA, KEGG mature

microRNAs (1484):
hsa-miR-191-5p, hsa-miR-4719, hsa-miR-6792-5p, hsa-miR-7152-5p, hsa-miR-1261, hsa-miR-6868-3p, hsa-miR-548an, hsa-miR-204-3p, hsa-miR-323a-3p, hsa-miR-5196-3p, hsa-miR-6804-5p, hsa-miR-654-3p, hsa-miR-6758-3p, hsa-miR-597-3p, hsa-miR-374c-3p, hsa-miR-4656, hsa-miR-1-3p, hsa-miR-6856-5p, hsa-miR-4458, hsa-miR-6848-3p, hsa-miR-6079, hsa-miR-30e-3p, hsa-miR-548t-3p, hsa-miR-3188, hsa-miR-6134,
hsa-miR-4665-5p, hsa-miR-5698, hsa-miR-6780b-5p, hsa-miR-4667-3p, hsa-miR-4725-3p, hsa-miR-5584-5p, hsa-miR-545-3p, hsa-miR-7977, hsa-miR-6751-5p, hsa-miR-3130-3p, hsa-miR-31-5p, hsa-miR-548n, hsa-miR-7854-3p, hsa-miR-1-5p, hsa-miR-10a-5p, hsa-miR-4716-3p, hsa-miR-484, hsa-miR-149-5p, hsa-miR-6806-3p, hsa-miR-660-3p, hsa-miR-4504, hsa-miR-3659, hsa-miR-5189-5p, hsa-miR-3191-5p, hsa-miR-3652,
hsa-miR-496, hsa-miR-513c-3p, hsa-miR-4789-5p, hsa-miR-6869-5p, hsa-miR-6817-5p, hsa-miR-6799-5p, hsa-miR-920, hsa-miR-3922-5p, hsa-miR-19a-3p, hsa-miR-4325, hsa-miR-6720-5p, hsa-miR-513a-3p, hsa-miR-4422, hsa-miR-501-3p, hsa-miR-616-3p, hsa-miR-7844-5p, hsa-miR-503-5p, hsa-miR-2054, hsa-miR-1199-3p, hsa-miR-891a-3p, hsa-miR-1260b, hsa-miR-376a-5p, hsa-miR-3191-3p, hsa-miR-4777-3p, hsa-miR-7705,
hsa-miR-4703-5p, hsa-miR-7112-3p, hsa-miR-6797-5p, hsa-miR-6745, hsa-miR-3622b-3p, hsa-miR-519c-5p, hsa-miR-3657, hsa-miR-4499, hsa-miR-199a-5p, hsa-miR-4264, hsa-miR-1296-5p, hsa-miR-3173-3p, hsa-miR-4786-3p, hsa-miR-522-5p, hsa-miR-6780a-3p, hsa-miR-15a-5p, hsa-miR-7110-5p, hsa-miR-4641, hsa-miR-299-3p, hsa-miR-3529-3p, hsa-miR-3663-5p, hsa-miR-3606-3p, hsa-miR-548aa, hsa-miR-4749-5p, hsa-miR-8067,
hsa-miR-548s, hsa-miR-543, hsa-miR-4522, hsa-miR-27a-5p, hsa-miR-518a-5p, hsa-miR-665, hsa-miR-3611, hsa-miR-6870-5p, hsa-miR-9-5p, hsa-miR-150-3p, hsa-miR-182-5p, hsa-miR-6765-5p, hsa-miR-455-5p, hsa-miR-5580-3p, hsa-miR-3162-3p, hsa-miR-106a-5p, hsa-miR-6768-5p, hsa-miR-3187-3p, hsa-miR-1257, hsa-miR-146a-5p, hsa-miR-5197-3p, hsa-miR-526b-3p, hsa-miR-26b-3p, hsa-miR-4530, hsa-miR-98-5p,
hsa-miR-296-3p, hsa-miR-4514, hsa-miR-7160-5p, hsa-miR-548q, hsa-miR-6514-3p, hsa-miR-298, hsa-miR-135b-5p, hsa-miR-1255b-5p, hsa-miR-3177-3p, hsa-miR-1825, hsa-miR-6843-3p, hsa-miR-196a-5p, hsa-miR-485-5p, hsa-miR-520e-3p, hsa-miR-6129, hsa-miR-1343-3p, hsa-miR-4686, hsa-miR-4281, hsa-miR-675-3p, hsa-miR-92a-1-5p, hsa-miR-4298, hsa-miR-4669, hsa-miR-5586-3p, hsa-miR-7106-5p, hsa-miR-4526,
hsa-miR-4271, hsa-miR-7160-3p, hsa-miR-7111-3p, hsa-miR-6876-5p, hsa-miR-4433a-5p, hsa-miR-519a-3p, hsa-miR-6510-5p, hsa-miR-508-3p, hsa-miR-422a, hsa-miR-6715a-3p, hsa-miR-4501, hsa-miR-650, hsa-miR-20b-5p, hsa-miR-3065-5p, hsa-miR-3908, hsa-miR-30a-5p, hsa-miR-550a-3-5p, hsa-miR-3190-3p, hsa-miR-181c-5p, hsa-miR-323b-3p, hsa-miR-372-3p, hsa-miR-4640-5p, hsa-miR-340-5p, hsa-miR-3916, hsa-miR-7157-5p,
hsa-miR-1296-3p, hsa-miR-4443, hsa-miR-4678, hsa-miR-6508-3p, hsa-miR-6071, hsa-miR-5590-5p, hsa-miR-936, hsa-miR-504-5p, hsa-miR-6794-5p, hsa-miR-4510, hsa-miR-2277-3p, hsa-miR-3681-5p, hsa-miR-6829-5p, hsa-miR-4421, hsa-miR-125b-1-3p, hsa-miR-6895-5p, hsa-miR-1298-5p, hsa-miR-4682, hsa-miR-3163, hsa-miR-92a-2-5p, hsa-miR-4690-3p, hsa-miR-6824-3p, hsa-miR-875-5p, hsa-miR-4524b-3p, hsa-miR-449b-5p,
hsa-miR-4251, hsa-miR-519b-3p, hsa-miR-4724-5p, hsa-miR-378i, hsa-miR-4434, hsa-miR-203a-3p, hsa-miR-526b-5p, hsa-miR-100-3p, hsa-miR-432-3p, hsa-miR-519d-3p, hsa-miR-6738-3p, hsa-miR-6719-3p, hsa-miR-499a-3p, hsa-miR-6887-3p, hsa-miR-6739-5p, hsa-miR-5587-5p, hsa-miR-4311, hsa-miR-6835-3p, hsa-miR-6808-5p, hsa-miR-3127-5p, hsa-miR-6773-3p, hsa-miR-381-3p, hsa-miR-1264, hsa-miR-6778-5p, hsa-miR-3187-5p,
hsa-miR-3183, hsa-miR-7110-3p, hsa-miR-34c-5p, hsa-miR-489-3p, hsa-miR-3972, hsa-miR-6791-5p, hsa-miR-3149, hsa-miR-224-5p, hsa-miR-6766-5p, hsa-miR-10a-3p, hsa-miR-3976, hsa-miR-520h, hsa-miR-1910-3p, hsa-miR-132-5p, hsa-miR-4713-3p, hsa-miR-5094, hsa-miR-454-3p, hsa-let-7f-5p, hsa-miR-497-5p, hsa-miR-4760-5p, hsa-miR-548b-3p, hsa-miR-1183, hsa-miR-6861-3p, hsa-miR-4524a-3p, hsa-miR-616-5p,
hsa-miR-4756-3p, hsa-miR-145-3p, hsa-miR-764, hsa-miR-1207-5p, hsa-miR-505-5p, hsa-miR-4428, hsa-miR-583, hsa-miR-2276-5p, hsa-miR-548z, hsa-miR-935, hsa-miR-126-5p, hsa-miR-491-5p, hsa-miR-6893-5p, hsa-miR-125b-2-3p, hsa-miR-4780, hsa-miR-205-3p, hsa-miR-425-5p, hsa-miR-569, hsa-miR-522-3p, hsa-miR-7109-3p, hsa-miR-6826-5p, hsa-miR-6787-5p, hsa-miR-8082, hsa-miR-6884-5p, hsa-miR-888-3p,
hsa-miR-6731-3p, hsa-miR-659-5p, hsa-miR-320b, hsa-miR-376a-3p, hsa-miR-6875-5p, hsa-miR-5006-5p, hsa-miR-519b-5p, hsa-miR-487a-3p, hsa-miR-3929, hsa-miR-32-3p, hsa-miR-216a-3p, hsa-miR-6849-5p, hsa-miR-4789-3p, hsa-miR-4492, hsa-miR-5681a, hsa-miR-6077, hsa-miR-3153, hsa-miR-153-5p, hsa-miR-6721-5p, hsa-miR-10b-5p, hsa-miR-3125, hsa-miR-4764-5p, hsa-miR-4433b-5p, hsa-miR-320d, hsa-miR-6822-5p,
hsa-miR-630, hsa-miR-4679, hsa-miR-541-3p, hsa-miR-8485, hsa-miR-758-5p, hsa-miR-4252, hsa-miR-5702, hsa-miR-148b-3p, hsa-miR-498-5p, hsa-miR-1265, hsa-miR-634, hsa-miR-1271-3p, hsa-miR-623, hsa-miR-345-3p, hsa-miR-6866-3p, hsa-miR-8078, hsa-miR-4300, hsa-miR-3166, hsa-let-7g-3p, hsa-miR-4306, hsa-miR-34b-5p, hsa-miR-6790-3p, hsa-miR-4446-5p, hsa-miR-7111-5p, hsa-miR-5699-3p,
hsa-miR-92b-3p, hsa-miR-661, hsa-miR-939-3p, hsa-miR-7845-5p, hsa-miR-184, hsa-miR-6883-5p, hsa-miR-1226-5p, hsa-miR-520b-3p, hsa-miR-6730-5p, hsa-miR-4660, hsa-miR-615-3p, hsa-miR-9500, hsa-miR-378h, hsa-miR-451a, hsa-miR-186-5p, hsa-miR-6504-3p, hsa-miR-642a-5p, hsa-miR-6890-3p, hsa-miR-520c-3p, hsa-miR-218-1-3p, hsa-miR-7151-5p, hsa-miR-320a-3p, hsa-miR-1185-2-3p, hsa-miR-6764-3p, hsa-miR-7114-5p,
hsa-miR-5196-5p, hsa-miR-378d, hsa-miR-608, hsa-miR-619-5p, hsa-miR-153-3p, hsa-miR-5590-3p, hsa-miR-24-3p, hsa-miR-28-5p, hsa-miR-505-3p, hsa-miR-6753-5p, hsa-miR-1294, hsa-miR-331-5p, hsa-miR-4272, hsa-miR-5189-3p, hsa-miR-1972, hsa-miR-3121-3p, hsa-miR-373-5p, hsa-miR-4695-5p, hsa-miR-6756-5p, hsa-miR-6816-3p, hsa-miR-4445-3p, hsa-miR-527, hsa-miR-4804-3p, hsa-miR-495-5p, hsa-miR-1251-5p,
hsa-miR-1263, hsa-miR-23c, hsa-miR-6894-5p, hsa-miR-3927-3p, hsa-miR-548c-3p, hsa-let-7c-3p, hsa-miR-4733-5p, hsa-miR-6730-3p, hsa-miR-202-3p, hsa-miR-592, hsa-miR-499b-5p, hsa-miR-4692, hsa-miR-4480, hsa-miR-215-3p, hsa-miR-4266, hsa-miR-5195-5p, hsa-miR-6867-3p, hsa-miR-6736-5p, hsa-miR-6873-3p, hsa-miR-6888-5p, hsa-miR-6083, hsa-miR-92b-5p, hsa-miR-30e-5p, hsa-miR-423-5p, hsa-miR-3942-5p,
hsa-miR-1275, hsa-miR-3192-5p, hsa-miR-22-3p, hsa-miR-4706, hsa-miR-3915, hsa-miR-5683, hsa-miR-500a-3p, hsa-miR-7158-3p, hsa-miR-190b-5p, hsa-miR-4766-3p, hsa-miR-3180-5p, hsa-miR-1266-5p, hsa-miR-490-5p, hsa-miR-664b-3p, hsa-miR-6892-5p, hsa-miR-9-3p, hsa-miR-204-5p, hsa-miR-612, hsa-miR-373-3p, hsa-miR-10b-3p, hsa-miR-192-3p, hsa-miR-6818-3p, hsa-miR-4516, hsa-miR-488-3p, hsa-miR-130b-5p,
hsa-miR-4712-3p, hsa-miR-4761-5p, hsa-miR-196b-5p, hsa-miR-627-3p, hsa-miR-211-3p, hsa-miR-597-5p, hsa-miR-211-5p, hsa-miR-6815-3p, hsa-miR-4317, hsa-miR-1273h-5p, hsa-miR-3613-3p, hsa-miR-6133, hsa-miR-3918, hsa-miR-4659b-5p, hsa-miR-206, hsa-miR-3943, hsa-miR-1184, hsa-miR-5689, hsa-miR-7161-5p, hsa-miR-6786-5p, hsa-miR-3160-5p, hsa-miR-3165, hsa-miR-5010-5p, hsa-miR-30c-1-3p, hsa-miR-4319,
hsa-miR-6821-3p, hsa-miR-362-5p, hsa-miR-4722-3p, hsa-miR-519e-5p, hsa-miR-217-5p, hsa-miR-21-5p, hsa-miR-3919, hsa-miR-4713-5p, hsa-miR-4741, hsa-miR-4423-5p, hsa-miR-4275, hsa-miR-500b-5p, hsa-miR-4790-3p, hsa-miR-1228-3p, hsa-miR-4284, hsa-miR-330-5p, hsa-miR-6749-3p, hsa-miR-548au-3p, hsa-miR-4655-5p, hsa-miR-501-5p, hsa-miR-520a-3p, hsa-miR-642b-3p, hsa-miR-512-3p, hsa-miR-3912-5p, hsa-miR-6867-5p,
hsa-miR-128-3p, hsa-miR-4742-5p, hsa-miR-4294, hsa-miR-3913-3p, hsa-miR-374c-5p, hsa-miR-549a-3p, hsa-miR-5003-5p, hsa-miR-494-3p, hsa-miR-7154-5p, hsa-miR-30b-5p, hsa-miR-3688-5p, hsa-miR-1285-5p, hsa-miR-6739-3p, hsa-miR-4697-3p, hsa-miR-4701-3p, hsa-miR-378c, hsa-miR-7978, hsa-miR-4757-3p, hsa-miR-605-5p, hsa-miR-1268b, hsa-let-7d-5p, hsa-miR-1321, hsa-miR-4704-3p, hsa-miR-143-3p, hsa-miR-4491,
hsa-miR-4632-5p, hsa-miR-302b-3p, hsa-miR-139-5p, hsa-miR-383-3p, hsa-miR-6509-5p, hsa-miR-216b-5p, hsa-miR-6728-3p, hsa-miR-487b-3p, hsa-miR-4644, hsa-miR-4685-3p, hsa-miR-1252-5p, hsa-miR-7154-3p, hsa-miR-4797-5p, hsa-miR-4733-3p, hsa-miR-1305, hsa-miR-1206, hsa-miR-2681-5p, hsa-miR-6738-5p, hsa-miR-6884-3p, hsa-miR-4731-5p, hsa-miR-5001-5p, hsa-miR-4736, hsa-miR-1303, hsa-miR-651-3p, hsa-miR-4662a-5p,
hsa-miR-3681-3p, hsa-miR-96-5p, hsa-miR-514a-5p, hsa-miR-451b, hsa-miR-548as-3p, hsa-miR-638, hsa-miR-466, hsa-miR-2278, hsa-miR-4726-5p, hsa-miR-4282, hsa-miR-5001-3p, hsa-miR-5006-3p, hsa-miR-6794-3p, hsa-miR-4795-5p, hsa-miR-6798-5p, hsa-miR-3605-5p, hsa-miR-1827, hsa-miR-378a-5p, hsa-miR-3689b-3p, hsa-miR-152-3p, hsa-miR-4299, hsa-miR-544b, hsa-miR-3654, hsa-miR-548d-3p, hsa-miR-6131,
hsa-miR-320e, hsa-miR-548u, hsa-miR-200c-3p, hsa-miR-515-5p, hsa-miR-34a-3p, hsa-miR-6717-5p, hsa-miR-6499-3p, hsa-miR-4469, hsa-miR-548az-5p, hsa-miR-4467, hsa-miR-4314, hsa-miR-584-5p, hsa-miR-1292-5p, hsa-let-7b-3p, hsa-miR-4803, hsa-miR-378a-3p, hsa-miR-6757-5p, hsa-miR-3680-5p, hsa-miR-154-5p, hsa-miR-4756-5p, hsa-miR-4651, hsa-miR-3678-3p, hsa-miR-6861-5p, hsa-miR-6741-5p, hsa-miR-129-5p,
hsa-miR-148a-5p, hsa-miR-1271-5p, hsa-miR-6124, hsa-miR-4765, hsa-miR-6762-3p, hsa-miR-4471, hsa-miR-200a-3p, hsa-miR-4260, hsa-miR-6853-3p, hsa-miR-138-2-3p, hsa-miR-5093, hsa-miR-5585-3p, hsa-miR-548aq-3p, hsa-miR-606, hsa-miR-1295b-5p, hsa-miR-301b-3p, hsa-miR-6770-5p, hsa-miR-193a-5p, hsa-miR-139-3p, hsa-miR-6880-5p, hsa-miR-2467-3p, hsa-miR-6084, hsa-miR-4691-5p, hsa-miR-1304-5p, hsa-miR-125a-5p,
hsa-miR-155-5p, hsa-miR-6769a-5p, hsa-miR-6847-3p, hsa-miR-1207-3p, hsa-miR-520c-5p, hsa-miR-670-3p, hsa-miR-564, hsa-miR-6508-5p, hsa-miR-183-5p, hsa-miR-6827-5p, hsa-miR-513a-5p, hsa-miR-3152-3p, hsa-miR-942-5p, hsa-miR-6089, hsa-miR-567, hsa-miR-518c-5p, hsa-miR-526a-5p, hsa-miR-4668-3p, hsa-miR-3158-5p, hsa-miR-924, hsa-miR-4512, hsa-miR-6859-5p, hsa-miR-1225-5p, hsa-miR-4646-3p, hsa-miR-3666,
hsa-miR-892b, hsa-miR-4474-3p, hsa-miR-1908-3p, hsa-miR-7161-3p, hsa-miR-6722-3p, hsa-miR-151a-5p, hsa-miR-6838-5p, hsa-miR-718, hsa-miR-769-5p, hsa-miR-4287, hsa-miR-4723-5p, hsa-miR-25-3p, hsa-miR-4539, hsa-miR-940, hsa-miR-30c-2-3p, hsa-miR-6866-5p, hsa-miR-4791, hsa-miR-339-3p, hsa-miR-4714-5p, hsa-miR-5693, hsa-miR-299-5p, hsa-miR-107, hsa-miR-6779-5p, hsa-miR-143-5p, hsa-miR-8064,
hsa-miR-1255a, hsa-miR-4639-3p, hsa-miR-4666a-3p, hsa-miR-6882-5p, hsa-miR-646, hsa-miR-362-3p, hsa-miR-3123, hsa-miR-550a-5p, hsa-miR-4289, hsa-miR-3177-5p, hsa-miR-431-5p, hsa-miR-1233-5p, hsa-miR-548ac, hsa-miR-301a-3p, hsa-miR-4646-5p, hsa-miR-23a-5p, hsa-miR-614, hsa-miR-3613-5p, hsa-miR-4328, hsa-miR-5193, hsa-miR-7156-3p, hsa-miR-4774-5p, hsa-miR-1224-5p, hsa-miR-4727-5p, hsa-miR-1253,
hsa-miR-4763-3p, hsa-miR-873-3p, hsa-miR-301a-5p, hsa-miR-374b-5p, hsa-miR-18b-5p, hsa-miR-3689a-3p, hsa-miR-6831-5p, hsa-miR-3664-3p, hsa-miR-448, hsa-miR-625-5p, hsa-let-7b-5p, hsa-miR-26b-5p, hsa-miR-4732-3p, hsa-miR-6769a-3p, hsa-miR-6851-5p, hsa-miR-6768-3p, hsa-miR-6132, hsa-miR-6086, hsa-miR-500b-3p, hsa-miR-1250-3p, hsa-miR-4710, hsa-miR-302a-5p, hsa-miR-142-3p, hsa-miR-5089-5p, hsa-miR-6788-5p,
hsa-miR-4711-5p, hsa-miR-642b-5p, hsa-miR-3925-5p, hsa-miR-6742-3p, hsa-miR-6072, hsa-miR-185-3p, hsa-miR-6783-3p, hsa-miR-6801-3p, hsa-miR-6871-5p, hsa-miR-105-5p, hsa-miR-1299, hsa-miR-5591-3p, hsa-miR-6731-5p, hsa-miR-765, hsa-miR-199b-5p, hsa-miR-199a-3p, hsa-miR-4779, hsa-miR-5572, hsa-miR-4483, hsa-miR-6128, hsa-miR-3184-5p, hsa-miR-581, hsa-miR-5582-5p, hsa-miR-377-5p, hsa-miR-4534,
hsa-miR-190a-3p, hsa-miR-141-3p, hsa-miR-582-5p, hsa-miR-410-3p, hsa-miR-6515-5p, hsa-miR-1911-3p, hsa-miR-1468-3p, hsa-miR-339-5p, hsa-miR-6748-3p, hsa-miR-7855-5p, hsa-miR-4302, hsa-miR-941, hsa-miR-6127, hsa-miR-1914-3p, hsa-let-7g-5p, hsa-miR-132-3p, hsa-miR-4723-3p, hsa-miR-6810-5p, hsa-miR-548ah-5p, hsa-miR-4725-5p, hsa-miR-1202, hsa-miR-502-5p, hsa-miR-29b-2-5p, hsa-miR-370-3p, hsa-miR-196a-3p,
hsa-miR-562, hsa-miR-525-5p, hsa-miR-4329, hsa-miR-892c-3p, hsa-miR-767-3p, hsa-miR-4478, hsa-miR-3685, hsa-miR-3671, hsa-miR-4797-3p, hsa-miR-4776-3p, hsa-miR-219a-1-3p, hsa-miR-302a-3p, hsa-miR-877-5p, hsa-miR-4796-3p, hsa-miR-1912-3p, hsa-miR-6895-3p, hsa-miR-938, hsa-miR-6873-5p, hsa-miR-552-5p, hsa-miR-4508, hsa-miR-337-3p, hsa-miR-1252-3p, hsa-miR-3160-3p, hsa-miR-6820-3p, hsa-miR-193b-3p,
hsa-miR-561-3p, hsa-miR-591, hsa-miR-3934-3p, hsa-miR-7853-5p, hsa-miR-4714-3p, hsa-miR-548h-3p, hsa-miR-1236-3p, hsa-miR-636, hsa-miR-3612, hsa-miR-5007-5p, hsa-miR-4662a-3p, hsa-miR-302e, hsa-miR-1976, hsa-miR-3064-3p, hsa-miR-4301, hsa-miR-7515, hsa-miR-520a-5p, hsa-miR-18a-5p, hsa-miR-6854-5p, hsa-miR-642a-3p, hsa-miR-199b-3p, hsa-miR-142-5p, hsa-miR-6516-3p, hsa-miR-8080, hsa-miR-519a-5p,
hsa-miR-877-3p, hsa-miR-6165, hsa-miR-4672, hsa-miR-510-3p, hsa-miR-6857-5p, hsa-miR-6733-5p, hsa-miR-762, hsa-miR-552-3p, hsa-miR-4423-3p, hsa-miR-3159, hsa-miR-4735-5p, hsa-miR-130a-5p, hsa-miR-499b-3p, hsa-miR-376c-5p, hsa-miR-5192, hsa-miR-221-3p, hsa-miR-4482-5p, hsa-miR-3164, hsa-miR-635, hsa-miR-181b-5p, hsa-miR-3668, hsa-miR-2392, hsa-miR-4438, hsa-miR-26a-5p, hsa-miR-7856-5p,
hsa-miR-3141, hsa-miR-8084, hsa-miR-338-3p, hsa-miR-7151-3p, hsa-miR-6849-3p, hsa-miR-96-3p, hsa-miR-6811-3p, hsa-miR-507, hsa-miR-504-3p, hsa-miR-922, hsa-miR-363-5p, hsa-miR-621, hsa-let-7f-1-3p, hsa-miR-331-3p, hsa-miR-1277-5p, hsa-miR-4643, hsa-miR-4295, hsa-miR-485-3p, hsa-miR-3202, hsa-miR-383-5p, hsa-miR-520d-3p, hsa-miR-29c-3p, hsa-miR-4265, hsa-miR-1273h-3p, hsa-miR-181a-5p,
hsa-miR-29b-1-5p, hsa-miR-30c-5p, hsa-miR-508-5p, hsa-miR-34b-3p, hsa-miR-6856-3p, hsa-miR-874-3p, hsa-miR-1243, hsa-miR-4498, hsa-miR-205-5p, hsa-miR-101-3p, hsa-miR-4296, hsa-miR-628-5p, hsa-miR-455-3p, hsa-miR-548f-5p, hsa-miR-372-5p, hsa-miR-4433a-3p, hsa-miR-6758-5p, hsa-miR-4472, hsa-miR-4279, hsa-miR-542-5p, hsa-miR-320c, hsa-miR-425-3p, hsa-miR-3156-3p, hsa-miR-488-5p, hsa-miR-2113,
hsa-miR-4273, hsa-miR-224-3p, hsa-miR-329-3p, hsa-miR-4652-5p, hsa-miR-6780a-5p, hsa-miR-200b-5p, hsa-miR-6891-3p, hsa-miR-3130-5p, hsa-miR-6810-3p, hsa-miR-4446-3p, hsa-miR-4709-5p, hsa-miR-4310, hsa-let-7c-5p, hsa-miR-200a-5p, hsa-miR-409-5p, hsa-miR-194-3p, hsa-miR-4531, hsa-miR-6736-3p, hsa-miR-548p, hsa-miR-4749-3p, hsa-miR-518f-5p, hsa-miR-5047, hsa-miR-4731-3p, hsa-miR-6832-3p, hsa-miR-4649-3p,
hsa-miR-6776-5p, hsa-miR-548aj-3p, hsa-miR-3609, hsa-miR-500a-5p, hsa-miR-4743-3p, hsa-miR-6747-3p, hsa-miR-124-5p, hsa-miR-4500, hsa-miR-6818-5p, hsa-miR-4653-5p, hsa-miR-4717-5p, hsa-miR-30a-3p, hsa-miR-1245b-3p, hsa-miR-7703, hsa-miR-3921, hsa-miR-4760-3p, hsa-miR-3620-5p, hsa-miR-6509-3p, hsa-miR-4786-5p, hsa-let-7i-5p, hsa-miR-197-3p, hsa-miR-6879-3p, hsa-miR-3928-5p, hsa-miR-4450, hsa-miR-548aw,
hsa-miR-6716-5p, hsa-miR-186-3p, hsa-miR-4436b-5p, hsa-miR-1908-5p, hsa-miR-144-3p, hsa-miR-885-5p, hsa-miR-149-3p, hsa-miR-6879-5p, hsa-miR-5589-5p, hsa-miR-599, hsa-miR-4318, hsa-miR-610, hsa-miR-6771-5p, hsa-miR-100-5p, hsa-miR-6809-3p, hsa-miR-3134, hsa-miR-483-3p, hsa-miR-622, hsa-miR-542-3p, hsa-miR-885-3p, hsa-miR-16-2-3p, hsa-miR-4742-3p, hsa-miR-130b-3p, hsa-miR-409-3p, hsa-miR-219b-3p,
hsa-miR-93-5p, hsa-miR-452-5p, hsa-miR-4638-3p, hsa-miR-3689d, hsa-miR-574-5p, hsa-miR-518c-3p, hsa-miR-3690, hsa-miR-122b-3p, hsa-miR-4254, hsa-miR-4468, hsa-miR-215-5p, hsa-miR-577, hsa-miR-7109-5p, hsa-miR-670-5p, hsa-miR-300, hsa-miR-374a-3p, hsa-miR-6783-5p, hsa-miR-183-3p, hsa-miR-6771-3p, hsa-miR-4659a-5p, hsa-miR-382-3p, hsa-miR-766-3p, hsa-miR-6769b-5p, hsa-miR-1587, hsa-miR-4670-3p,
hsa-miR-133b, hsa-miR-98-3p, hsa-miR-548ae-3p, hsa-miR-181c-3p, hsa-miR-3120-3p, hsa-miR-585-3p, hsa-miR-6878-5p, hsa-let-7f-2-3p, hsa-miR-4721, hsa-miR-450b-5p, hsa-miR-613, hsa-miR-431-3p, hsa-miR-4696, hsa-miR-4668-5p, hsa-miR-4524b-5p, hsa-miR-302c-5p, hsa-miR-99b-5p, hsa-miR-125b-5p, hsa-miR-26a-1-3p, hsa-miR-2116-3p, hsa-miR-302c-3p, hsa-miR-3122, hsa-miR-6752-3p, hsa-miR-4748, hsa-miR-3128,
hsa-miR-4537, hsa-miR-4440, hsa-miR-218-5p, hsa-miR-223-3p, hsa-miR-590-5p, hsa-miR-548av-3p, hsa-miR-532-3p, hsa-miR-6774-5p, hsa-miR-492, hsa-miR-520g-3p, hsa-miR-378f, hsa-miR-328-5p, hsa-miR-33a-3p, hsa-miR-4525, hsa-miR-23a-3p, hsa-miR-4495, hsa-miR-4753-5p, hsa-miR-6735-5p, hsa-miR-5190, hsa-miR-144-5p, hsa-miR-140-5p, hsa-miR-421, hsa-let-7a-5p, hsa-miR-4448, hsa-miR-4752,
hsa-miR-6512-3p, hsa-miR-8060, hsa-miR-5100, hsa-miR-365a-3p, hsa-miR-185-5p, hsa-miR-2053, hsa-miR-548bb-3p, hsa-miR-4503, hsa-miR-892c-5p, hsa-miR-4747-5p, hsa-miR-6833-3p, hsa-miR-15b-3p, hsa-miR-6852-5p, hsa-miR-4675, hsa-miR-548at-5p, hsa-miR-3911, hsa-miR-5195-3p, hsa-miR-3667-3p, hsa-miR-6892-3p, hsa-miR-7156-5p, hsa-let-7a-2-3p, hsa-miR-17-5p, hsa-miR-4698, hsa-miR-4457, hsa-miR-4755-3p,
hsa-miR-3928-3p, hsa-miR-6727-3p, hsa-miR-5004-5p, hsa-miR-365b-3p, hsa-miR-371a-5p, hsa-miR-181a-2-3p, hsa-miR-4781-3p, hsa-miR-6513-5p, hsa-miR-1247-3p, hsa-miR-519d-5p, hsa-miR-6830-5p, hsa-miR-1224-3p, hsa-miR-939-5p, hsa-miR-5582-3p, hsa-miR-135a-5p, hsa-miR-4680-5p, hsa-miR-663a, hsa-miR-6503-3p, hsa-miR-3650, hsa-miR-3161, hsa-miR-3148, hsa-miR-1293, hsa-miR-759, hsa-miR-4464, hsa-miR-3200-5p,
hsa-miR-5685, hsa-miR-4447, hsa-miR-424-5p, hsa-miR-6806-5p, hsa-miR-5090, hsa-miR-1193, hsa-miR-523-5p, hsa-miR-607, hsa-miR-106b-5p, hsa-miR-103a-3p, hsa-miR-154-3p, hsa-miR-8053, hsa-miR-6836-5p, hsa-miR-651-5p, hsa-miR-513b-3p, hsa-miR-6750-5p, hsa-miR-6833-5p, hsa-miR-2276-3p, hsa-miR-1260a, hsa-miR-6501-5p, hsa-miR-4728-5p, hsa-miR-16-5p, hsa-miR-3175, hsa-miR-32-5p, hsa-miR-15b-5p,
hsa-miR-518d-5p, hsa-miR-511-5p, hsa-miR-8085, hsa-miR-6840-3p, hsa-miR-6761-5p, hsa-miR-6834-5p, hsa-miR-376c-3p, hsa-miR-593-3p, hsa-miR-3680-3p, hsa-miR-6069, hsa-miR-4277, hsa-miR-4650-5p, hsa-miR-548ap-3p, hsa-miR-766-5p, hsa-miR-4720-3p, hsa-miR-3692-5p, hsa-miR-23b-3p, hsa-miR-4276, hsa-miR-656-3p, hsa-miR-450a-1-3p, hsa-miR-1285-3p, hsa-miR-4722-5p, hsa-miR-1262, hsa-miR-875-3p, hsa-miR-3201,
hsa-miR-4695-3p, hsa-miR-7973, hsa-miR-550b-2-5p, hsa-miR-6804-3p, hsa-miR-655-5p, hsa-miR-4775, hsa-miR-3658, hsa-miR-223-5p, hsa-miR-4657, hsa-miR-6807-5p, hsa-miR-335-5p, hsa-miR-6506-5p, hsa-miR-214-5p, hsa-miR-30b-3p, hsa-miR-3678-5p, hsa-miR-4684-3p, hsa-miR-486-5p, hsa-miR-429, hsa-miR-6795-5p, hsa-miR-586, hsa-miR-93-3p, hsa-miR-6835-5p, hsa-miR-17-3p, hsa-miR-561-5p, hsa-miR-3124-3p,
hsa-miR-302f, hsa-let-7a-3p, hsa-miR-34c-3p, hsa-miR-6511a-5p, hsa-miR-4456, hsa-miR-4635, hsa-miR-218-2-3p, hsa-miR-8071, hsa-miR-6752-5p, hsa-miR-652-3p, hsa-miR-7-1-3p, hsa-miR-4535, hsa-miR-219a-2-3p, hsa-miR-3924, hsa-miR-6817-3p, hsa-miR-576-5p, hsa-miR-384, hsa-miR-629-3p, hsa-miR-137-3p, hsa-miR-3144-3p, hsa-miR-3143, hsa-miR-212-5p, hsa-miR-4436b-3p, hsa-miR-4652-3p, hsa-miR-4793-3p,
hsa-miR-324-5p, hsa-miR-4677-3p, hsa-miR-377-3p, hsa-miR-6770-3p, hsa-miR-4666b, hsa-miR-2909, hsa-miR-548aj-5p, hsa-miR-202-5p, hsa-miR-8077, hsa-miR-4772-3p, hsa-miR-4769-3p, hsa-miR-1246, hsa-miR-5696, hsa-miR-520d-5p, hsa-miR-4518, hsa-miR-579-3p, hsa-miR-4801, hsa-miR-6515-3p, hsa-miR-6887-5p, hsa-miR-33b-5p, hsa-miR-302d-3p, hsa-miR-5571-3p, hsa-miR-637, hsa-miR-3914, hsa-miR-4257,
hsa-miR-5680, hsa-miR-127-5p, hsa-miR-29a-3p, hsa-miR-1226-3p, hsa-miR-361-5p, hsa-miR-1185-1-3p, hsa-miR-548t-5p, hsa-miR-4632-3p, hsa-miR-4286, hsa-miR-122-5p, hsa-miR-433-3p, hsa-miR-6825-5p, hsa-miR-4771, hsa-miR-4330, hsa-miR-200b-3p, hsa-miR-517-5p, hsa-miR-506-5p, hsa-miR-34a-5p, hsa-miR-769-3p, hsa-miR-518e-5p, hsa-miR-593-5p, hsa-miR-7843-5p, hsa-miR-7162-3p, hsa-miR-214-3p, hsa-miR-1283,
hsa-miR-6760-5p, hsa-miR-4738-3p, hsa-miR-5186, hsa-miR-3944-5p, hsa-miR-1279, hsa-miR-7159-5p, hsa-miR-887-5p, hsa-miR-21-3p, hsa-miR-671-5p, hsa-miR-8076, hsa-miR-147a, hsa-miR-6842-5p, hsa-miR-4455, hsa-miR-1179, hsa-miR-3119, hsa-miR-588, hsa-miR-8061, hsa-miR-3197, hsa-miR-3121-5p, hsa-miR-412-3p, hsa-miR-1289, hsa-miR-330-3p, hsa-miR-4701-5p, hsa-miR-188-5p, hsa-miR-6792-3p,
hsa-miR-378b, hsa-miR-148a-3p, hsa-miR-6727-5p, hsa-miR-30d-3p, hsa-miR-6885-5p, hsa-miR-6781-5p, hsa-miR-203a-5p, hsa-miR-3126-5p, hsa-miR-4430, hsa-miR-212-3p, hsa-miR-203b-3p, hsa-miR-194-5p, hsa-miR-2110, hsa-miR-130a-3p, hsa-miR-7113-3p, hsa-miR-155-3p, hsa-miR-511-3p, hsa-miR-8068, hsa-miR-33a-5p, hsa-miR-520f-3p, hsa-miR-4676-3p, hsa-miR-450b-3p, hsa-miR-6885-3p, hsa-miR-133a-3p, hsa-miR-6860,
hsa-miR-371b-5p, hsa-miR-4292, hsa-miR-222-3p, hsa-miR-6891-5p, hsa-miR-658, hsa-miR-590-3p, hsa-miR-450a-2-3p, hsa-miR-1909-3p, hsa-miR-6801-5p, hsa-miR-664a-3p, hsa-miR-557, hsa-miR-4739, hsa-miR-6780b-3p, hsa-miR-3145-5p, hsa-miR-580-3p, hsa-miR-134-5p, hsa-miR-520g-5p, hsa-miR-8087, hsa-miR-6726-5p, hsa-miR-548ah-3p, hsa-miR-6785-5p, hsa-miR-544a, hsa-miR-297, hsa-miR-6740-5p, hsa-miR-326,
hsa-miR-5191, hsa-miR-4511, hsa-miR-548e-5p, hsa-miR-633, hsa-miR-4715-3p, hsa-miR-5587-3p, hsa-miR-145-5p, hsa-miR-2117, hsa-miR-578, hsa-miR-4517, hsa-miR-7-5p, hsa-miR-3135b, hsa-miR-4709-3p, hsa-miR-20a-5p, hsa-miR-1301-3p, hsa-miR-4755-5p, hsa-miR-3622a-3p, hsa-miR-495-3p, hsa-miR-548j-3p, hsa-miR-548g-5p, hsa-miR-3677-3p, hsa-miR-8063, hsa-miR-502-3p, hsa-miR-4309, hsa-miR-27a-3p,
hsa-miR-3662, hsa-miR-5010-3p, hsa-miR-3913-5p, hsa-miR-342-3p, hsa-miR-3927-5p, hsa-miR-378e, hsa-miR-301b-5p, hsa-miR-6787-3p, hsa-miR-193a-3p, hsa-miR-29b-3p, hsa-miR-519c-3p, hsa-miR-548x-5p, hsa-miR-335-3p, hsa-miR-6516-5p, hsa-miR-138-5p, hsa-miR-570-3p, hsa-miR-5194, hsa-miR-1268a, hsa-miR-6769b-3p, hsa-miR-367-3p, hsa-miR-106a-3p, hsa-miR-5697, hsa-miR-449a, hsa-miR-363-3p, hsa-miR-374a-5p,
hsa-miR-604, hsa-miR-7847-3p, hsa-miR-513b-5p, hsa-miR-4716-5p, hsa-miR-7108-3p, hsa-miR-4482-3p, hsa-miR-4436a, hsa-miR-5681b, hsa-miR-3129-5p, hsa-miR-1302, hsa-miR-146b-5p, hsa-miR-3660, hsa-miR-3941, hsa-miR-4519, hsa-miR-2861, hsa-miR-4753-3p, hsa-miR-6734-3p, hsa-miR-18a-3p, hsa-miR-873-5p, hsa-miR-708-5p, hsa-miR-146a-3p, hsa-miR-151b, hsa-miR-99a-5p, hsa-miR-124-3p, hsa-miR-3935,
hsa-miR-644a, hsa-miR-3646, hsa-miR-3942-3p, hsa-miR-4490, hsa-miR-449c-5p, hsa-miR-4711-3p, hsa-miR-4322, hsa-miR-4795-3p, hsa-miR-4761-3p, hsa-miR-4262, hsa-miR-5589-3p, hsa-miR-222-5p, hsa-miR-6809-5p, hsa-miR-195-3p, hsa-miR-4746-5p, hsa-miR-432-5p, hsa-miR-4533, hsa-miR-195-5p, hsa-miR-744-3p, hsa-miR-625-3p, hsa-miR-7150, hsa-miR-548x-3p, hsa-miR-150-5p, hsa-miR-3617-3p, hsa-miR-1287-5p,
hsa-miR-23b-5p, hsa-miR-4263, hsa-miR-4424, hsa-miR-5703, hsa-miR-5000-5p, hsa-miR-576-3p, hsa-miR-4729, hsa-miR-3689c, hsa-miR-4768-5p, hsa-miR-654-5p, hsa-miR-3189-3p, hsa-miR-5687, hsa-miR-7159-3p, hsa-miR-4429, hsa-miR-3154, hsa-miR-524-5p, hsa-miR-92a-3p, hsa-miR-4800-5p, hsa-miR-6886-3p, hsa-miR-3144-5p, hsa-miR-6130, hsa-miR-25-5p, hsa-miR-6847-5p, hsa-miR-5197-5p, hsa-miR-3692-3p,
hsa-miR-4768-3p, hsa-miR-106b-3p, hsa-miR-346, hsa-miR-1288-5p, hsa-miR-1249-5p, hsa-miR-1236-5p, hsa-miR-6734-5p, hsa-miR-551b-5p, hsa-miR-216a-5p, hsa-miR-2682-5p, hsa-miR-4793-5p, hsa-miR-30d-5p, hsa-miR-4476, hsa-miR-5000-3p, hsa-miR-5089-3p, hsa-miR-937-5p, hsa-miR-6883-3p, hsa-miR-7852-3p, hsa-miR-4689, hsa-miR-1343-5p, hsa-miR-595, hsa-miR-27b-3p, hsa-miR-423-3p, hsa-miR-1225-3p, hsa-miR-5011-5p,
hsa-miR-603, hsa-miR-324-3p, hsa-let-7e-5p, hsa-miR-6828-5p, hsa-miR-944, hsa-miR-5591-5p, hsa-miR-4449, hsa-miR-655-3p, hsa-miR-6803-5p, hsa-miR-4435, hsa-miR-4524a-5p, hsa-miR-28-3p, hsa-miR-3616-3p, hsa-miR-6775-5p, hsa-miR-192-5p, hsa-miR-375-3p, hsa-miR-4474-5p, hsa-miR-190a-5p, hsa-miR-708-3p, hsa-miR-376b-5p, hsa-miR-126-3p, hsa-miR-329-5p, hsa-miR-548am-3p, hsa-miR-4767, hsa-miR-19b-3p,
hsa-miR-3157-3p, hsa-miR-8059, hsa-miR-744-5p, hsa-miR-181d-5p, hsa-miR-539-5p, hsa-miR-3198, hsa-miR-503-3p, hsa-miR-6765-3p, hsa-miR-1205
